Organism: Aspergillus nidulans FGSC A4
Source: Gene Ontology annotations
Aspect: biological process
Evidence codes: IBA biological aspect of ancestor; IEA electronic annotation

Genes annotated directly (1):
- ANIA_03061 (AAA family ATPase VPS4): involved in, IEA

Genes annotated directly: involved in, IBA (4):
ANIA_10849 atg12 atg8 cdc48

GO term: autophagosome maturation
Removal of PI3P and Atg8/LC3 after the closure of the phagophore and before the fusion with the endosome/lysosome (e.g. mammals and insects) or vacuole (yeast), and that very likely destabilizes other Atg proteins and thus enables their efficient dissociation and recycling.
Identifier: GO:0097352
Synonyms: autophagic vacuole fusion; autophagic vacuole maturation
Parent terms: is a protein-containing complex disassembly; part of macroautophagy
